Organism: Danio rerio
Source: FishEnrichr library Phenotype GeneRIF Predicted zscore
Set type: genes predicted for the term from their co-expression with genes already linked to it

Genes (96):
- gas6 (growth arrest specific 6)
- wnt16 (wingless-type MMTV integration site family, member 16)
- svep1 (sushi, von Willebrand factor type A, EGF and pentraxin domain containing 1)
- itga6b (integrin subunit alpha 6b)
- pcsk5a (proprotein convertase subtilisin/kexin type 5a)
- tgfb3 (transforming growth factor, beta 3)
- gli1 (GLI family zinc finger 1)
- tp63 (tumor protein p63)
- sdc2 (syndecan 2)
- slc20a1b (solute carrier family 20 member 1b)
- ppm1f (protein phosphatase, Mg2+/Mn2+ dependent, 1F)
- enc3 (ectodermal-neural cortex 3)
- cav1 (caveolin 1)
- alcamb (activated leukocyte cell adhesion molecule b)
- mmp15b (matrix metallopeptidase 15b)
- klf6a (KLF transcription factor 6a)
- wls (Wnt ligand secretion mediator)
- sfrp2 (secreted frizzled-related protein 2)
- serpinh1b (serpin peptidase inhibitor, clade H (heat shock protein 47), member 1b)
- hey1 (hes related family bHLH transcription factor with YRPW motif 1)
- net1 (neuroepithelial cell transforming 1)
- mmp11b (matrix metallopeptidase 11b)
- pax9 (paired box 9)
- nanos1 (nanos homolog 1)
- aqp3a (aquaporin 3a)
- kremen1 (kringle containing transmembrane protein 1)
- cavin1b (caveolae associated protein 1b)
- vclb (vinculin b)
- her2 (hairy-related 2)
- frem1b (Fras1 related extracellular matrix 1b)
- osr1 (odd-skipped related transcription factor 1)
- col18a1a (collagen type XVIII alpha 1 chain a)
- jag1b (jagged canonical Notch ligand 1b)
- ism1 (isthmin 1)
- fzd7a (frizzled class receptor 7a)
- ntn1a (netrin 1a)
- foxq1a (forkhead box Q1a)
- foxq1b (forkhead box Q1b)
- cdh5 (cadherin 5)
- dusp6 (dual specificity phosphatase 6)
- plod1a (procollagen-lysine, 2-oxoglutarate 5-dioxygenase 1a)
- jupa (junction plakoglobin a)
- ephb4b (eph receptor B4b)
- cyp1c1 (cytochrome P450, family 1, subfamily C, polypeptide 1)
- lama5 (laminin subunit alpha 5)
- itgav (integrin subunit alpha V)
- loxa (lysyl oxidase a)
- timp2a (TIMP metallopeptidase inhibitor 2a)
- dlx3b (distal-less homeobox 3b)
- krt8 (keratin 8)
- creb3l2 (cAMP responsive element binding protein 3 like 2)
- ptgs2a (prostaglandin-endoperoxide synthase 2a)
- ifitm1 (interferon induced transmembrane protein 1)
- ackr3b (atypical chemokine receptor 3b)
- rab10 (RAB10, member RAS oncogene family)
- angptl1a (angiopoietin like 1a)
- yap1 (Yes1 associated transcriptional regulator)
- cd2ap (CD2 associated protein)
- cfl1l (cofilin 1 (non-muscle), like)
- akt2 (AKT serine/threonine kinase 2)
- sema3aa (sema domain, immunoglobulin domain (Ig), short basic domain, secreted, (semaphorin) 3Aa)
- hsp90aa1.1 (heat shock protein 90 alpha family class A member 1, tandem duplicate 1)
- cnn2 (calponin 2)
- grhl1 (grainyhead like transcription factor 1)
- meis1b (Meis homeobox 1 b)
- vgll4b (vestigial-like family member 4b)
- meis3 (myeloid ecotropic viral integration site 3)
- cldnb (claudin b)
- evx1 (even-skipped homeobox 1)
- lamb1a (laminin subunit beta 1a)
- arf1 (ARF GTPase 1)
- anxa3a (annexin A3a)
- angptl2b (angiopoietin like 2b)
- pes1 (pescadillo ribosomal biogenesis factor 1)
- myh10 (myosin, heavy chain 10, non-muscle)
- ccdc80 (coiled-coil domain containing 80)
- calcrla (calcitonin receptor like receptor a)
- ybx1 (Y box binding protein 1)
- amotl2a (angiomotin like 2a)
- mmp14a (matrix metallopeptidase 14a (membrane-inserted))
- col1a1b (collagen, type I, alpha 1b)
- sema3d (sema domain, immunoglobulin domain (Ig), short basic domain, secreted, (semaphorin) 3D)
- fzd2 (frizzled class receptor 2)
- sparc (secreted protein, acidic, cysteine-rich (osteonectin))
- fbn3 (fibrillin 3)
- pard6gb (par-6 family cell polarity regulator gamma b)
- gcm2 (GCM transcription factor 2)
- mvp (major vault protein)
- mmp2 (matrix metallopeptidase 2)
- itgb1a (integrin subunit beta 1a)
- foxc1b (forkhead box C1b)
- cxcl18b (chemokine (C-X-C motif) ligand 18b)
- cyp26b1 (cytochrome P450 family 26 subfamily B member 1)
- mmp14b (matrix metallopeptidase 14b (membrane-inserted))
- lum (lumican)
- wnt5b (wingless-type MMTV integration site family, member 5b)

Set: aortic arch 5
